Gene set: TCF7L1-IT1
Species: Homo sapiens
Database: Enrichr library lncHUB lncRNA Co-Expression
Set type: genes whose expression correlates most with the named gene across public RNA-seq samples
Resource: https://amp.pharm.mssm.edu/lnchub/

Genes (100):
- ANKAR (ankyrin and armadillo repeat containing)
- INO80D (INO80 complex subunit D)
- ZBTB20 (zinc finger and BTB domain containing 20)
- WDR74 (WD repeat domain 74)
- SLC9C1 (solute carrier family 9 member C1)
- SPATA31G1 (SPATA31 subfamily G member 1)
- ZNF793 (zinc finger protein 793)
- RO60 (Ro60, Y RNA binding protein)
- SPMIP2 (sperm microtubule inner protein 2)
- ZNF790 (zinc finger protein 790)
- ZNF717 (zinc finger protein 717)
- PBOV1 (prostate and breast cancer overexpressed 1)
- BIRC6 (baculoviral IAP repeat containing 6)
- ZNF644 (zinc finger protein 644)
- CDR1 (cerebellar degeneration related 1)
- GDAP2 (ganglioside induced differentiation associated protein 2)
- ZNF736 (zinc finger protein 736)
- TAS2R30 (taste 2 receptor member 30)
- GCNT7 (glucosaminyl (N-acetyl) transferase family member 7)
- MBD5 (methyl-CpG binding domain protein 5)
- UBN2 (ubinuclein 2)
- CCDC144A (coiled-coil domain containing 144A)
- ZBTB37 (zinc finger and BTB domain containing 37)
- ADAM20 (ADAM metallopeptidase domain 20)
- ANKRD36B (ankyrin repeat domain 36B)
- ELOA2 (elongin A2)
- TAS2R31 (taste 2 receptor member 31)
- POU5F2 (POU domain class 5, transcription factor 2)
- RBM12B (RNA binding motif protein 12B)
- ANKRD61 (ankyrin repeat domain 61)
- SHPRH (SNF2 histone linker PHD RING helicase)
- RGPD8 (RANBP2 like and GRIP domain containing 8)
- TAS2R13 (taste 2 receptor member 13)
- ZNF33A (zinc finger protein 33A)
- GPR52 (G protein-coupled receptor 52)
- ANKRD36 (ankyrin repeat domain 36)
- ZNF460 (zinc finger protein 460)
- TAS2R46 (taste 2 receptor member 46)
- USP34 (ubiquitin specific peptidase 34)
- VPS13B (vacuolar protein sorting 13 homolog B)
- ZNF678 (zinc finger protein 678)
- RC3H1 (ring finger and CCCH-type domains 1)
- TAS2R4 (taste 2 receptor member 4)
- MYSM1 (Myb like, SWIRM and MPN domains 1)
- NEBL (nebulette)
- OR1L6 (olfactory receptor family 1 subfamily L member 6)
- DNAH14 (dynein axonemal heavy chain 14)
- DIP2C-AS1 (DIP2C antisense RNA 1)
- TYW5 (tRNA-yW synthesizing protein 5)
- TAS2R3 (taste 2 receptor member 3)
- BRWD1 (bromodomain and WD repeat domain containing 1)
- HERC4 (HECT and RLD domain containing E3 ubiquitin protein ligase 4)
- ADAM32 (ADAM metallopeptidase domain 32)
- LRIG2 (leucine rich repeats and immunoglobulin like domains 2)
- AGO2 (argonaute RISC catalytic component 2)
- ZNF805 (zinc finger protein 805)
- ZNF264 (zinc finger protein 264)
- CCDC7 (coiled-coil domain containing 7)
- ELOA3BP (elongin A3 family member B, pseudogene)
- ANKRD26 (ankyrin repeat domain 26)
- ZNF891 (zinc finger protein 891)
- SPDYE5 (speedy/RINGO cell cycle regulator family member E5)
- KIAA1328 (KIAA1328)
- KMT2C (lysine methyltransferase 2C)
- ZNF519 (zinc finger protein 519)
- AGO3 (argonaute RISC catalytic component 3)
- ZNF587B (zinc finger protein 587B)
- ATAD2B (ATPase family AAA domain containing 2B)
- ZNF407 (zinc finger protein 407)
- PIAS2 (protein inhibitor of activated STAT 2)
- ZNF571 (zinc finger protein 571)
- ZNF283 (zinc finger protein 283)
- SPDYE16 (speedy/RINGO cell cycle regulator family member E16)
- ZNF91 (zinc finger protein 91)
- ZNF124 (zinc finger protein 124)
- TRDMT1 (tRNA aspartic acid methyltransferase 1)
- GJA9 (gap junction protein alpha 9)
- MAP3K2 (mitogen-activated protein kinase kinase kinase 2)
- SFT2D2 (SFT2 domain containing 2)
- FAM186A (family with sequence similarity 186 member A)
- ALMS1 (ALMS1 centrosome and basal body associated protein)
- TAS2R20 (taste 2 receptor member 20)
- TAS2R43 (taste 2 receptor member 43)
- TAS2R50 (taste 2 receptor member 50)
- ZNF451 (zinc finger protein 451)
- CPLANE1 (ciliogenesis and planar polarity effector complex subunit 1)
- TAS2R19 (taste 2 receptor member 19)
- SMAD2 (SMAD family member 2)
- WDPCP (WD repeat containing planar cell polarity effector)
- TULP4 (TUB like protein 4)
- ZNF37A (zinc finger protein 37A)
- SPDYE1 (speedy/RINGO cell cycle regulator family member E1)
- OCLM
- ZBED6 (zinc finger BED-type containing 6)
- RGPD6 (RANBP2 like and GRIP domain containing 6)
- ANKRD36C (ankyrin repeat domain 36C)
- USP45 (ubiquitin specific peptidase 45)
- NOTCH2NLA (notch 2 N-terminal like A)
- MAK (male germ cell associated kinase)
- RGPD5 (RANBP2 like and GRIP domain containing 5)
